Gene list: BIOCARTA_SM_PATHWAY
Species: Homo sapiens
Database: MSigDB 2026.2.Hs, BioCarta pathways
Description: Spliceosomal Assembly

Members (14):
- SNRPD1 (small nuclear ribonucleoprotein D1 polypeptide)
- SNRPF (small nuclear ribonucleoprotein polypeptide F)
- SNRPB (small nuclear ribonucleoprotein polypeptides B and B1)
- SNRPG (small nuclear ribonucleoprotein polypeptide G)
- SNRPE (small nuclear ribonucleoprotein polypeptide E)
- SNRPA (small nuclear ribonucleoprotein polypeptide A)
- U2AF1 (U2 small nuclear RNA auxiliary factor 1)
- SNRNP70 (small nuclear ribonucleoprotein U1 subunit 70)
- SNRPA1 (small nuclear ribonucleoprotein polypeptide A')
- SNRPB2 (small nuclear ribonucleoprotein polypeptide B2)
- SNRPD2 (small nuclear ribonucleoprotein D2 polypeptide)
- SNRPC (small nuclear ribonucleoprotein polypeptide C)
- SRSF2 (serine and arginine rich splicing factor 2)
- SNRPD3 (small nuclear ribonucleoprotein D3 polypeptide)
